Organism: Homo sapiens
Source: Rat Genome Database disease ontology annotations
Evidence codes: IAGP association of genotype and phenotype

Genes annotated directly (1):
- ACTG2 (actin gamma 2, smooth muscle): IAGP from ClinVar; IAGP from OMIM; IAGP from ClinVar PMID:11474115; 4 more

Disease: Megacystis-Microcolon-Intestinal Hypoperistalsis Syndrome 5
A form of visceral myopathy characterized by significant inter- and intrafamilial variability, with the most severely affected patients exhibiting prenatal bladder enlargement, intestinal malrotation, neonatal functional gastrointestinal obstruction, and chronic dependence on total parenteral nutrition (TPN) and urinary catheterization. Caused by heterozygous mutation in the ACTG2 gene on chromosome 2p13. (OMIM)
Identifier: DOID:9000803
Synonyms: MMIHS5
Parent terms: is a megacystis-microcolon-intestinal hypoperistalsis syndrome
